Structure: bronchiole
Species: Mus musculus
Database: Alliance of Genome Resources curated wild-type expression
Identifier: EMAPA:32697
Parent terms: part of lung
Child terms with annotated genes: left lung bronchiole (3); bronchiole epithelium (146); right lung bronchiole (1); respiratory bronchiole (9); terminal bronchiole (13); bronchiole smooth muscle (3)
Aspect: anatomical structure

Genes expressed here (131):
- Abcc4 (ATP-binding cassette, sub-family C member 4): (TS23, RNA in situ) PMID:28705898
- Acot7 (acyl-CoA thioesterase 7): (TS23, RNA in situ) PMID:28705898
- Acta2 (actin alpha 2, smooth muscle, aorta): (TS24, immunohistochemistry) PMID:19233133; (TS22, immunohistochemistry) PMID:8937744; 3 more
- Adamts18 (ADAM metallopeptidase with thrombospondin type 1 motif 18): (TS23, RNA in situ) PMID:31242448; (TS23, RNA in situ) PMID:28705898
- Adamts5 (ADAM metallopeptidase with thrombospondin type 1 motif 5): (TS22, immunohistochemistry) PMID:19250981; (TS28, knock-in reporter)
- Adcy7 (adenylate cyclase 7): (TS28, knock-in reporter)
- Adgrb2 (adhesion G protein-coupled receptor B2): (TS28, knock-in reporter)
- Adgre5 (adhesion G protein-coupled receptor E5): (TS28, knock-in reporter)
- Adipor2 (adiponectin receptor 2): (TS28, knock-in reporter)
- Ak1 (adenylate kinase 1): (TS23, RNA in situ) PMID:28705898
- Arnt2 (aryl hydrocarbon receptor nuclear translocator 2): (TS23, RNA in situ) PMID:28705898
- Atp10a (ATPase, class V, type 10A): (TS25, RNA in situ) PMID:11015572
- Atp11a (ATPase, class VI, type 11A): (TS28, RNA in situ) PMID:11015572
- Atp1a1 (ATPase, Na+/K+ transporting, alpha 1 polypeptide): (TS26, RNA in situ) PMID:7573462; (TS22, RNA in situ) PMID:7573462
- Axl (AXL receptor tyrosine kinase): (TS28, knock-in reporter)
- B3galt2 (UDP-Gal:betaGlcNAc beta 1,3-galactosyltransferase, polypeptide 2): (TS28, knock-in reporter)
- B4galnt4 (beta-1,4-N-acetyl-galactosaminyl transferase 4): (TS23, RNA in situ) PMID:28705898
- Bpnt2 (3'(2'), 5'-bisphosphate nucleotidase 2): (TS26, knock-in reporter) PMID:18695242
- Cachd1 (cache domain containing 1): (TS23, RNA in situ) PMID:28705898
- Cacna1c (calcium channel, voltage-dependent, L type, alpha 1C subunit): (TS28, knock-in reporter)
- Cadm1 (cell adhesion molecule 1): (TS23, RNA in situ) PMID:28705898
- Ccn2 (cellular communication network factor 2): (TS22, immunohistochemistry) PMID:18481203; (TS24, immunohistochemistry) PMID:18481203
- Ccnd1 (cyclin D1): (TS23, RNA in situ) PMID:28705898
- Cdca7 (cell division cycle associated 7): (TS23, RNA in situ) PMID:28705898
- Cdca7l (cell division cycle associated 7 like): (TS23, RNA in situ) PMID:28705898
- Cdk20 (cyclin dependent kinase 20): (TS23, knock-in reporter) PMID:32317081
- Ceacam1 (CEA cell adhesion molecule 1): (TS27, RNA in situ) PMID:2133556; (TS26, RNA in situ) PMID:2133556
- Chst3 (carbohydrate sulfotransferase 3): (TS28, knock-in reporter)
- Cmklr1 (chemerin chemokine-like receptor 1): (TS28, RNA in situ) PMID:9144535
- Cnn1 (calponin 1): (TS26, RNA in situ) PMID:8550594
- Col9a3 (collagen, type IX, alpha 3): (TS23, RNA in situ) PMID:28705898
- Crlf1 (cytokine receptor-like factor 1): (TS23, RNA in situ) PMID:28705898
- Crybg1 (crystallin beta-gamma domain containing 1): (TS25, RNA in situ) PMID:9716656; (TS27, RNA in situ) PMID:9716656
- Ctnnd2 (catenin delta 2): (TS23, RNA in situ) PMID:28705898
- Cxcl12 (C-X-C motif chemokine ligand 12): (TS24, immunohistochemistry) PMID:18648536
- D17H6S56E-5 (DNA segment, Chr 17, human D6S56E 5): (TS23, RNA in situ) PMID:28705898
- Dctd (dCMP deaminase): (TS23, RNA in situ) PMID:28705898
- Dtl (denticleless E3 ubiquitin protein ligase): (TS23, RNA in situ) PMID:28705898
- Efemp2 (epidermal growth factor-containing fibulin-like extracellular matrix protein 2): (TS28, knock-in reporter)
- Eln (elastin): (TS27, RNA in situ) PMID:15900406
- Epha4 (Eph receptor A4): (TS23, RNA in situ) PMID:28705898
- Esrra (estrogen related receptor, alpha): (TS28, knock-in reporter)
- Esrrg (estrogen-related receptor gamma): (TS28, knock-in reporter)
- Etv5 (ets variant 5): (TS23, RNA in situ) PMID:28705898
- Fbn2 (fibrillin 2): (TS23, RNA in situ) PMID:28705898
- Fgfr2 (fibroblast growth factor receptor 2): (TS24, RNA in situ) PMID:1315677
- Foxa2 (forkhead box A2): (TS26, immunohistochemistry) PMID:10479457
- Foxj1 (forkhead box J1): (TS26, immunohistochemistry) PMID:10479457
- Foxn4 (forkhead box N4): (TS27, knock-in reporter) PMID:21438071
- Frem2 (Fras1 related extracellular matrix protein 2): (TS23, RNA in situ) PMID:28705898
- Fzd1 (frizzled class receptor 1): (TS28, knock-in reporter)
- Fzd8 (frizzled class receptor 8): (TS28, knock-in reporter)
- Gabbr1 (gamma-aminobutyric acid type B receptor subunit 1): (TS28, knock-in reporter)
- Gja1 (gap junction protein, alpha 1): (TS23, RNA in situ) PMID:28705898; (TS24, immunohistochemistry) PMID:7771689; 1 more
- Gm12397 (predicted gene 12397): (TS23, RNA in situ) PMID:28705898
- Grb10 (growth factor receptor bound protein 10): (TS22, immunohistochemistry) PMID:12829789; (TS22, RNA in situ) PMID:12829789
- Grhl2 (grainyhead like transcription factor 2): (TS24, RNA in situ) PMID:16831572
- Grik5 (glutamate receptor, ionotropic, kainate 5 (gamma 2)): (TS28, knock-in reporter)
- Grk5 (G protein-coupled receptor kinase 5): (TS28, knock-in reporter)
- Gsk3b (glycogen synthase kinase 3 beta): (TS28, knock-in reporter)
- Hmgn1 (high mobility group nucleosomal binding domain 1): (TS24, immunohistochemistry) PMID:16382150
- Hmgn2 (high mobility group nucleosomal binding domain 2): (TS22, RNA in situ) PMID:9727833
- Hoxb5 (homeobox B5): (TS23, immunohistochemistry) PMID:9450632; (TS24, immunohistochemistry) PMID:9450632
- Hs3st3a1 (heparan sulfate (glucosamine) 3-O-sulfotransferase 3A1): (TS23, RNA in situ) PMID:28705898
- Id2 (inhibitor of DNA binding 2): (TS24, RNA in situ) PMID:8922523
- Ift38 (intraflagellar transport 38): (TS28, knock-in reporter) PMID:23351563
- Igf2r (insulin-like growth factor 2 receptor): (TS25, RNA in situ) PMID:1319896
- Irx3 (Iroquois related homeobox 3): (TS22, RNA in situ) PMID:16299054
- Irx5 (Iroquois homeobox 5): (TS22, RNA in situ) PMID:16299054
- Itgb5 (integrin beta 5): (TS22, RNA in situ) PMID:11936189; (TS24, RNA in situ) PMID:11936189
- Kcnj15 (potassium inwardly-rectifying channel, subfamily J, member 15): (TS25, RNA in situ) PMID:10906485
- Kdm2b (lysine (K)-specific demethylase 2B): (TS23, RNA in situ) PMID:28705898
- Lats2 (large tumor suppressor 2): (TS28, knock-in reporter)
- Limk2 (LIM domain kinase 2): (TS28, immunohistochemistry) PMID:16399995
- Lmbr1l (limb region 1 like): (TS28, knock-in reporter)
- Mapkapk2 (MAP kinase-activated protein kinase 2): (TS28, knock-in reporter)
- Matn4 (matrilin 4): (TS22, immunohistochemistry) PMID:11279097
- Mdk (midkine): (TS23, RNA in situ) PMID:28705898
- Mecom (MDS1 and EVI1 complex locus): (TS22, RNA in situ) PMID:1893871
- Mfsd2a (MFSD2 lysolipid transporter A, lysophospholipid): (TS23, RNA in situ) PMID:28705898
- Mgp (matrix Gla protein): (TS25, RNA in situ) PMID:7754814; (TS22, RNA in situ) PMID:7754814
- Mir130a (microRNA 130a): (TS24, RNA in situ) PMID:23409087; (TS26, RNA in situ) PMID:23409087; 1 more
- Mir221 (microRNA 221): (TS24, RNA in situ) PMID:23409087; (TS26, RNA in situ) PMID:23409087; 1 more
- Mirc13: (TS26, knock-in reporter) PMID:22570807
- Mmp17 (matrix metallopeptidase 17): (TS28, knock-in reporter)
- Mtmr2 (myotubularin related protein 2): (TS28, knock-in reporter)
- Mycn (Mycn proto-oncogene, bHLH transcription factor): (TS23, RNA in situ) PMID:28705898
- Myh11 (myosin, heavy polypeptide 11, smooth muscle): (TS24, knock-in reporter) PMID:33356387
- Nasp (nuclear autoantigenic sperm protein (histone-binding)): (TS23, RNA in situ) PMID:28705898
- Nbn (nibrin): (TS22, RNA in situ) PMID:10915761
- Ncoa4 (nuclear receptor coactivator 4): (TS24, immunohistochemistry) PMID:20354146; (TS25, immunohistochemistry) PMID:20354146
- Nkain1 (Na+/K+ transporting ATPase interacting 1): (TS23, RNA in situ) PMID:28705898
- Nkx2-1 (NK2 homeobox 1): (TS26, immunohistochemistry) PMID:10479457; (TS24, immunohistochemistry) PMID:16949035
- Pam16 (presequence translocase-asssociated motor 16): (TS22, immunohistochemistry) PMID:12704206; (TS23, immunohistochemistry) PMID:12704206
- Pbk (PDZ binding kinase): (TS23, RNA in situ) PMID:28705898
- Pcbp4 (poly(rC) binding protein 4): (TS23, RNA in situ) PMID:28705898
- Pde11a (phosphodiesterase 11A): (TS28, immunohistochemistry) PMID:33127481
- Pdgfra (platelet derived growth factor receptor, alpha polypeptide): (TS26, RNA in situ) PMID:21956870
- Pkd1 (polycystin 1, transient receptor potential channel interacting): (TS27, immunohistochemistry) PMID:9140045
- Pkdcc (protein kinase domain containing, cytoplasmic): (TS23, RNA in situ) PMID:28705898
- Plxna1 (plexin A1): (TS25, RNA in situ) PMID:11442635
- Ppm1g (protein phosphatase 1G (formerly 2C), magnesium-dependent, gamma isoform): (TS28, knock-in reporter)
- Prkd3 (protein kinase D3): (TS22, immunohistochemistry) PMID:18439271
- Ptprk (protein tyrosine phosphatase receptor type K): (TS26, RNA in situ) PMID:9510027
- Rai1 (retinoic acid induced 1): (TS28, knock-in reporter) PMID:17517686
- Ret (ret proto-oncogene): (TS23, RNA in situ) PMID:28705898
- Rgs4 (regulator of G-protein signaling 4): (TS28, knock-in reporter)
- Scgb1a1 (secretoglobin, family 1A, member 1): (TS27, immunohistochemistry) PMID:23466739; (TS27, immunohistochemistry) PMID:28811219; 8 more
- Sema3c (sema domain, immunoglobulin domain (Ig), short basic domain, secreted, (semaphorin) 3C): (TS23, RNA in situ) PMID:11442635
- Sema5a (sema domain, seven thrombospondin repeats (type 1 and type 1-like), transmembrane domain (TM) and short cytoplasmic domain, (semaphorin) 5A): (TS28, knock-in reporter)
- Sema6a (sema domain, transmembrane domain (TM), and cytoplasmic domain, (semaphorin) 6A): (TS23, RNA in situ) PMID:28705898
- Sema6c (sema domain, transmembrane domain (TM), and cytoplasmic domain, (semaphorin) 6C): (TS28, knock-in reporter)
- Serpine2 (serine (or cysteine) peptidase inhibitor, clade E, member 2): (TS22, immunohistochemistry) PMID:8306878
- Sftpb (surfactant associated protein B): (TS25, immunohistochemistry) PMID:7644495
- Slc40a1 (solute carrier family 40 (iron-regulated transporter), member 1): (TS28, knock-in reporter)
- Slc6a9 (solute carrier family 6 (neurotransmitter transporter, glycine), member 9): (TS28, knock-in reporter)
- Slc9a6 (solute carrier family 9 (sodium/hydrogen exchanger), member 6): (TS28, knock-in reporter)
- Smoc2 (SPARC related modular calcium binding 2): (TS22, immunohistochemistry) PMID:18582461
- Sparcl1 (SPARC-like 1): (TS28, RNA in situ) PMID:9199668
- Stmn1 (stathmin 1): (TS23, RNA in situ) PMID:28705898
- Tardbp (TAR DNA binding protein): (TS28, knock-in reporter) PMID:20040602
- Tgfb1 (transforming growth factor, beta 1): (TS25, immunohistochemistry) PMID:1955457
- Tgfb2 (transforming growth factor, beta 2): (TS25, immunohistochemistry) PMID:1955457
- Tgfb3 (transforming growth factor, beta 3): (TS25, immunohistochemistry) PMID:1955457
- Tgfbr1 (transforming growth factor, beta receptor I): (TS28, knock-in reporter)
- Thbs3 (thrombospondin 3): (TS25, RNA in situ) PMID:8400410
- Tmem59l (transmembrane protein 59-like): (TS23, RNA in situ) PMID:28705898
- Tmpo (thymopoietin): (TS23, RNA in situ) PMID:28705898
- Uhrf1 (ubiquitin-like, containing PHD and RING finger domains, 1): (TS23, RNA in situ) PMID:28705898
- Ung (uracil DNA glycosylase): (TS23, RNA in situ) PMID:28705898
- Vegfa (vascular endothelial growth factor A): (TS26, RT-PCR) PMID:10706142

Further genes annotated to more specific terms (116):
Abcf1, Ace2, Ano9, Apoc2, Arf6, Atp8a1, Atxn7, Bcl2, Bmp6, Bpifa1, Brk1, Calca, Cav1, Cav2, Ccn5, Cdh1, Cebpd, Celsr2, Cep164, Chrna5, Clu, Dlk1, Dll1, Dpysl2, Dspp,
E2f4, Elf5, Epas1, F3, Fbxo11, Flcn, Flt1, Foxa1, Foxp2, Frat1, Gabrp, Gata6, Gtf2ird1, Hif1a, Hikeshi, Hmga1, Hmga2, Hmox1, Hmox2, Hsp90b1, Hspa5, Icam1, Irx1, Irx2, Itga6,
Jag1, Kcnj13, Kdr, Klf5, Krit1, Lmo4, Lpl, Mir154, Mmp9, Myot, Ndrg2, Nfatc3, Nhs, Nkx2-9, Npas1, Nrp1, Nrp2, Nt5c3, Osmr, Pde2a, Pdgfa, Pecam1, Pgk1, Phpt1, Plod2,
Polk, Ppm1f, Ppp3r1, Prkci, Prkcz, Psen1, Ptpn13, Pygo2, Retnla, Rras2, Runx1, Sbds, Scgb3a1, Scgb3a2, Sema3a, Sema3f, Serpina5, Serpinb2, Sfta3, Sftpa1, Sftpc, Shh, Smad9, Smurf1, Sod1,
Sox9, Stk33, Tff3, Tgfbr2, Timeless, Tmprss2, Trpv4, Tubb4a, Tubb4b, Twsg1, Uri1, Vangl2, Vcan, Wnt7b, Yap1, Zmynd10
